RAB3D
Homo sapiens, miEAA, miRTarBase mature

microRNAs (25):
hsa-miR-1262, hsa-miR-25-3p, hsa-miR-32-5p, hsa-miR-335-5p, hsa-miR-363-3p, hsa-miR-367-3p, hsa-miR-375-3p, hsa-miR-4701-3p, hsa-miR-4793-3p, hsa-miR-500a-3p, hsa-miR-508-5p, hsa-miR-542-3p, hsa-miR-610, hsa-miR-6512-3p, hsa-miR-661, hsa-miR-6720-5p, hsa-miR-6736-5p, hsa-miR-6742-3p, hsa-miR-6776-5p, hsa-miR-6849-3p, hsa-miR-766-3p, hsa-miR-767-5p, hsa-miR-7703, hsa-miR-92a-3p, hsa-miR-92b-3p
